microRNA set: mir-374
Species: Rattus norvegicus
Database: miEAA, miRBase Family precursor

microRNAs (1):
- rno-mir-374
